# DNA replication termination

Organism: Canis lupus familiaris
Source: Gene Ontology annotations
Aspect: biological process
Evidence codes: IEA electronic annotation

The process in which DNA replication at a replication fork ceases; occurs when the replication fork reaches a specific termination site or when two replication forks meet.

Genes annotated directly (1):
- RTF2 (replication termination factor 2): involved in, IEA

Identifier: GO:0006274
Parent terms: is a DNA metabolic process; part of DNA-templated DNA replication
